Endotoxin Hyporesponsiveness
Mus musculus, Rat Genome Database disease ontology annotations

Identifier: DOID:9006162
Parent terms: is a primary immunodeficiency disease
Evidence codes: IMP mutant phenotype

Genes annotated directly (1):
- Mir155 (microRNA 155): IMP PMID:28978688
